DGIdb Drug Targets 2026
Organism: Homo sapiens
Source: Harmonizome
Sets of proteins targeted by drugs by data aggregation

## [SAR9,MET(O2)11]SP
Genes: TACR1

## COMPOUND 39 [PMID: 36402081]
Genes: TRPM5

## ANTI-ENPP3/MMAF ANTIBODY-DRUG CONJUGATE AGS-16M8F
Genes: ENPP3

## [125I]TYR11-SRIF-14
Genes: SSTR4, SSTR5

## LARGE PROLINE-RICH PROTEIN BAG6
Genes: NCR3

## BMS-770767
Genes: HSD11B1

## SGC707
Genes: PRMT3

## T440
Genes: CHRM1

## BISINDOLYLMALEIMIDE IV
Genes: PRKCB

## BMS-911543
Genes: JAK2, JAK1, TYK2, JAK3

## COMPOUND 11NN [PMID: 1656041]
Genes: HMGCR

## ANTI-BCMA CAR T CELLS PREPARATION
Genes: TNFRSF17

## ZEN-3694
Genes: DNER

## LEVOMILNACIPRAN
Genes: SLC6A4, SLC6A2, SLC6A3, HTR2A

## MDX-447
Genes: FCGR1A, EGFR

## BISPECIFIC ANTIBODY
Genes: CD28, CD40LG, TG, KLK3, FAS, CTLA4

## VORASIDENIB CITRATE
Genes: IDH2, IDH1

## OXYMORPHONE
Genes: NR1I3, OPRM1, OPRD1

## DANTROLENE SODIUM
Genes: RYR3, RYR1, MAPT

## 11-DEOXY-PGE1
Genes: PTGER4

## (2R)-2-({9-(1-METHYLETHYL)-6-[(4-PYRIDIN-2-YLBENZYL)AMINO]-9H-PURIN-2-YL}AMINO)BUTAN-1-OL
Genes: CDK5, CDK1

## SERINE
Genes: GPRC6A

## ARIMOCLOMOL
Genes: NPC2, NPC1

## CALCITRIOL-26,23-LACTONE
Genes: VDR

## COMPOUND XVI [PMID: 38863440]
Genes: CXCR4

## CDK12 INHIBITOR 2
Genes: CDK13, CDK12, CDK8, CDK7, CDK9

## CALCITONIN HUMAN
Genes: CALCR

## EFLEPEDOCOKIN ALFA
Genes: IL22RA1, IL10RB

## BISMUTH SUBGALLATE
Genes: F12

## BENZYDAMINE
Genes: PTGS1, PTGS2, CYP1A2, CYP2D6

